# lipid sensor activity

Organism: Homo sapiens
Source: Gene Ontology annotations
Aspect: molecular function
Evidence codes: IDA direct assay

Binding to and responding, e.g. by conformational change, to changes in the cellular level of a lipid.

Genes annotated directly (1):
- GLTP (glycolipid transfer protein): enables, IDA (part of regulation of glucosylceramide biosynthetic process; occurs in cytosol) PMID:17980653

Further genes annotated to more specific terms (5):
- SLC38A9 (solute carrier family 38 member 9)
- DCTN1 (dynactin subunit 1)
- OSBPL1A (oxysterol binding protein like 1A)
- RILP (Rab interacting lysosomal protein)
- RAB7A (RAB7A, member RAS oncogene family)

Identifier: GO:0106254
Synonyms: lipid sensing activity
Parent terms: is a molecular sensor activity
Child terms with annotated genes: sterol sensor activity (5)
